Organism: Homo sapiens
Source: Enrichr library Reactome 2022
Set type: genes taking part in a curated pathway
Resource: https://reactome.org/download-data

Genes (12):
- CHGA (chromogranin A)
- INHBA (inhibin subunit beta A)
- INHA (inhibin subunit alpha)
- FSHB (follicle stimulating hormone subunit beta)
- PCSK1 (proprotein convertase subtilisin/kexin type 1)
- POMC (proopiomelanocortin)
- INHBE (inhibin subunit beta E)
- INHBB (inhibin subunit beta B)
- TSHB (thyroid stimulating hormone subunit beta)
- LHB (luteinizing hormone subunit beta)
- CGB3 (chorionic gonadotropin subunit beta 3)
- INHBC (inhibin subunit beta C)

Set: Peptide Hormone Biosynthesis R-HSA-209952
